definitive hemopoiesis (GO:0060216)
Mus musculus, miEAA, GO Annotations indirect mature

microRNAs (60):
mmu-miR-466e-5p, mmu-miR-1199-5p, mmu-miR-18a-5p, mmu-miR-1a-3p, mmu-miR-129-5p, mmu-miR-9-5p, mmu-miR-466l-5p, mmu-miR-7b-5p, mmu-miR-199a-3p, mmu-miR-15a-5p, mmu-miR-186-5p, mmu-miR-27b-3p, mmu-miR-466d-5p, mmu-miR-466a-5p, mmu-miR-24-3p, mmu-miR-370-3p, mmu-miR-3069-3p, mmu-miR-301b-3p, mmu-miR-136-5p, mmu-miR-1897-5p, mmu-miR-223-3p, mmu-miR-324-3p, mmu-miR-340-5p, mmu-miR-181d-5p, mmu-miR-3095-3p,
mmu-miR-466p-5p, mmu-miR-450b-5p, mmu-miR-181a-5p, mmu-let-7a-5p, mmu-miR-466i-5p, mmu-miR-34b-5p, mmu-miR-126a-3p, mmu-miR-384-5p, mmu-miR-145a-5p, mmu-miR-3065-5p, mmu-miR-27a-3p, mmu-miR-760-5p, mmu-miR-30c-5p, mmu-miR-1198-5p, mmu-miR-511-3p, mmu-miR-30b-5p, mmu-miR-452-5p, mmu-miR-125b-5p, mmu-miR-149-5p, mmu-miR-378a-3p, mmu-miR-1187, mmu-miR-19b-3p, mmu-miR-466k, mmu-miR-206-3p, mmu-miR-128-3p,
mmu-miR-758-3p, mmu-let-7b-5p, mmu-miR-1943-5p, mmu-miR-7a-5p, mmu-miR-21a-5p, mmu-miR-30d-5p, mmu-miR-362-5p, mmu-miR-30a-5p, mmu-miR-126a-5p, mmu-miR-30e-5p
